Organism: Rattus norvegicus
Source: miRDB v6.0
Method: targets predicted by MirTarget, scored from 50 to 100; a score above 80 is most likely real

Predicted targets, score 80 to 90 (96):
Abtb2, Adamts12, Adcy5, Ago1, Apln, Arhgap12, Arhgdia, Arih1, Atp1b4, Axin2, Btrc, Capn6, Capza2, Ccnt2, Cdc25a, Cdc37l1, Cdk8, Cfap45, Chac1, Clcn3, Clock, Cmpk1, Cnot6l, Cpsf7, Cyp26b1,
Dcaf7, Dclk1, Ddx3x, Dixdc1, Dll1, Dsel, Dync1li2, Fasn, Fermt2, Glud1, Helz, Hspa4l, Iars1, Ipo7, Islr, Kbtbd2, Kif23, Kif5c, Lats1, Lrig2, Lurap1l, Man2a2, Map1lc3b, Med26, Mesp2,
Mex3c, Mink1, Mmachc, Mob4, Mylk, Myt1l, Nup50, Omg, Peli3, Pip4p1, Ppp1r11, Rab10, Rab9b, Rapgef2, Rbm6, Ret, Rnf144b, Rreb1, S100pbp, Sall1, Scoc, Sec14l4, Sec61a1, Sema6d, Slc12a2,
Slc22a20, Slit2, Socs6, Sptbn2, Sstr3, Stradb, Stxbp3, Syde2, Synj1, Tbl1xr1, Tbp, Tll1, Tp53inp2, Wipi2, Wsb1, Xpo7, Ywhah, Zbtb46, Zfhx4, Zfp105, Zfp367

Predicted targets, score 90 to 100 (65):
- Aff4 (ALF transcription elongation factor 4)
- Ahcyl2 (adenosylhomocysteinase-like 2)
- Arl2 (ARF like GTPase 2)
- Ash1l (ASH1 like histone lysine methyltransferase)
- Atp11a (ATPase phospholipid transporting 11A)
- Bicd1 (BICD cargo adaptor 1)
- Borcs6 (BLOC-1 related complex subunit 6)
- C13h1orf21 (similar to human chromosome 1 open reading frame 21)
- C13h1orf74 (similar to human chromosome 1 open reading frame 74)
- Cacul1 (CDK2-associated, cullin domain 1)
- Ccdc32 (coiled-coil domain containing 32)
- Ccne1 (cyclin E1)
- Cdca4 (cell division cycle associated 4)
- Cdk17 (cyclin-dependent kinase 17)
- Colq (collagen like tail subunit of asymmetric acetylcholinesterase)
- Crebrf (CREB3 regulatory factor)
- Entpd7 (ectonucleoside triphosphate diphosphohydrolase 7)
- Erlin2 (ER lipid raft associated 2)
- Higd1a (HIG1 hypoxia inducible domain family, member 1A)
- Lrrc32 (leucine rich repeat containing 32)
- Luzp1 (leucine zipper protein 1)
- Map2k1 (mitogen activated protein kinase kinase 1)
- Megf8 (multiple EGF-like-domains 8)
- Mgat4a (alpha-1,3-mannosyl-glycoprotein 4-beta-N-acetylglucosaminyltransferase A)
- N4bp1 (Nedd4 binding protein 1)
- Ncs1 (neuronal calcium sensor 1)
- Nectin1 (nectin cell adhesion molecule 1)
- Nfatc3 (nuclear factor of activated T-cells 3)
- Nuak2 (NUAK family kinase 2)
- Nup210 (nucleoporin 210)
- Otx1 (orthodenticle homeobox 1)
- Pafah1b1 (platelet-activating factor acetylhydrolase 1b, regulatory subunit 1)
- Pced1a (PC-esterase domain containing 1A)
- Phf19 (PHD finger protein 19)
- Pip4p2 (phosphatidylinositol-4,5-bisphosphate 4-phosphatase 2)
- Polr3f (RNA polymerase III subunit F)
- Prr16 (proline rich 16)
- Pth (parathyroid hormone)
- Pwwp2b (PWWP domain containing 2B)
- Rai2 (retinoic acid induced 2)
- Reck (reversion-inducing-cysteine-rich protein with kazal motifs)
- Reep1 (receptor accessory protein 1)
- Rnf217 (ring finger protein 217)
- Sepsecs (Sep (O-phosphoserine) tRNA:Sec (selenocysteine) tRNA synthase)
- Smad7 (SMAD family member 7)
- Spsb4 (splA/ryanodine receptor domain and SOCS box containing 4)
- Spta1 (spectrin, alpha, erythrocytic 1)
- Srpra (SRP receptor subunit alpha)
- Tbpl1 (TATA-box binding protein like 1)
- Tfap2a (transcription factor AP-2 alpha)
- Tgfbr3 (transforming growth factor beta receptor 3)
- Tlk1 (tousled-like kinase 1)
- Tmem178b (transmembrane protein 178B)
- Tnrc6b (trinucleotide repeat containing adaptor 6B)
- Ube4b (ubiquitination factor E4B)
- Uqcrq (ubiquinol-cytochrome c reductase, complex III subunit VII)
- Usp42 (ubiquitin specific peptidase 42)
- Vegfa (vascular endothelial growth factor A)
- Wee1 (WEE1 G2 checkpoint kinase)
- Wnt7a (Wnt family member 7A)
- Ythdc1 (YTH N6-methyladenosine RNA binding protein C1)
- Zbtb39 (zinc finger and BTB domain containing 39)
- Zc2hc1a (zinc finger, C2HC-type containing 1A)
- Zfp622 (zinc finger protein 622)
- Zfyve1 (zinc finger FYVE-type containing 1)

Transcript models since retired from RefSeq, score 80 or more (1):
NM_001107005

microRNA: rno-miR-322-5p
